Organism: Homo sapiens
Source: Human Phenotype Ontology gene annotations

Genes with this phenotype in their diseases (3):
- MLXIPL (MLX interacting protein like): Williams-Beuren syndrome (OMIM:194050, 20%)
- ELN (elastin): Williams-Beuren syndrome (OMIM:194050, 20%)
- TAB2 (TGF-beta activated kinase 1 (MAP3K7) binding protein 2): congenital heart defects, multiple types, 2 (OMIM:614980)

Phenotype: Myxomatous mitral valve degeneration
Myxomatous mitral valve is defined as the presence of excess leaflet tissue and leaflet thickening greater than 5 mm, resulting in a prolapse greater than 2 mm into the left atrium on parasternal long axis view.
Identifier: HP:0004764
Parent terms: is a Mitral valve prolapse
